Organism: Homo sapiens
Source: ChEA3 tissue library, retina
Content: genes co-expressed with the factor in samples of this tissue

Co-expressed genes (300):
ALKBH1, EIF3M, RPS15A, PRMT5, RPSA, CCT2, IMPDH2, RPS3, TCP1, MLH1, TTC4, RPL23, PDCD2, RPL17, RPS27A, PSMA3, RPL5, RPL7A, RPL35A, PSMA6, CLP1, HSPD1, EIF3H, CCNB1IP1, EIF2AK1,
RPL11, BOD1, BTF3, GFM2, EEF1B2, UBE2D2, SNRPE, COPS3, NTAQ1, RPS8, EIF3E, RPS14, MRPL18, ACTL6A, ILF2, TAF9, RPL32, RSL24D1, ERH, RTRAF, CIAPIN1, PPIH, PSMA5, RPL10A, ZC3HC1,
RPS10, NAT10, MAGOH, NPM1, SNX6, NSA2, RPS7, NELFE, TMEM183A, NARS2, PSMC6, RPL27A, RPL23A, RPL26, GLOD4, RPL24, RPL14, RPS20, RPL12, SF3A3, CMTR2, KARS1, MRPL11, PAICS, FASTKD3,
RPL34, MRPL13, NDUFS3, INTS14, RUVBL1, PSMD13, CDC23, RPL30, RPS6, SLC25A38, EIF3F, RABGGTB, SLC7A6OS, PCID2, STIP1, SS18L2, IFT52, STOML2, RPLP0, CCT7, SNRPF, RPL15, MRPL45, RPL6, TXNDC12,
EEF1G, TMX2, RBIS, ODC1, MRTO4, SARNP, PSMB7, IST1, UTP14A, WDR75, MRPS35, DGUOK, DPH2, EIF2A, MRPL32, RPS23, PSMA4, RPF2, UTP18, SNRPB2, RPA2, WDR5, PAK1IP1, RPL37A, RPS13,
SMN2, RPS12, PLRG1, RACK1, HDAC3, RPL41P2, RPL7P9, RIOX1, MNAT1, MTREX, ADH5, TTC27, RPL7, SNRPC, DLST, MTCH2, DPH5, TFB2M, GNL3, TRIT1, RPL19, UTP4, GTF2H1, DKC1, COQ5,
GNPAT, ZSCAN32, PFDN4, TEX30, PNRC2, RRP9, TIMM10, RPS3AP26, HSPE1, EEF1A1P6, NOP58, CYRIB, DDX47, PSMA1, PSMA2, MRPL49, HSPE1-MOB4, BNIP1, THYN1, SCFD1, CPSF4, RPS18, CHCHD3, PSMD14, PHF5A,
RPL4, NUDCD1, C8orf33, EIF2D, SORD, HARS2, RPL41, PWP1, ANAPC5, HAUS4, ACP1, SIRAL1, RP11-234B24.6, BTF3L4P2, RPL17-C18orf32, EIF3I, NDC1, ZFAND1, MRPS15, NUP85, IPO5, ALG5, CTD-2132N18.3, CCT4, AHSA1,
IMMT, UCHL3, PA2G4, ABCE1, HMGN4, ZCRB1, POLE3, RSL1D1, MAD2L1BP, MRPL47, RPL39, TATDN1, CHURC1-FNTB, MRPS9, NXT1, ENTR1, RAN, BTN2A1, SNRNP40, RBM4, AIMP2, XRN2, POLR1C, EXOSC7, CCT5,
POT1, C1orf174, ARMCX6, ZNF263, CCT6A, WDR46, NACA, COPB1, FASTKD2, TIMM17A, POLR3C, TXN, SRP19, BTF3L4, PRPF19, EMG1, AC004057.1, SDHD, SFT2D1, GPN1, PSMC3, NOP10, UBA2, CTC-451P13.1, UBE2I,
CNOT9, CD2BP2, BUD13, ZC3H15, SKP1P1, GCC1, THG1L, GNPDA1, WDR77, PSME2, DUS2, RPS24, DDX19B, MTG1, HDAC1, AK2, EEF1A1, RP11-16F15.2, SFXN4, ERCC3, NUP37, JPT2, RP11-49K24.6, RARS1, LRRC75A,
CENPH, METTL1, TAF1D, RPIA, MTIF2, RPS7P1, ATP5PB, SRP72, NOP56, BYSL, XRCC3, SF3B6, RPS2P5, RPL14P1, NUP88, SNW1, COA4, DDX31, NMD3, RP11-572P18.1, PCK2, MRPL51, RPSAP6, RPL27, NXT2

Transcription factor: ZNF410 (zinc finger protein 410)
